Organism: Rattus norvegicus
Source: Gene Ontology annotations
Aspect: molecular function
Evidence codes: IBA biological aspect of ancestor; IDA direct assay; IEA electronic annotation; ISO sequence orthology; ISS sequence or structural similarity

Genes annotated directly (8):
- Slc29a3 (solute carrier family 29 member 3): enables, ISS; ISO
- Slc22a1 (solute carrier family 22 member 1): enables, IDA PMID:10570053; IDA PMID:11502595; IDA PMID:15662044; IDA PMID:16581093; 4 more
- Slc22a3 (solute carrier family 22 member 3): enables, IDA PMID:16581093; IEA; ISO
- Slc6a2 (solute carrier family 6 member 2): enables, IEA; ISO
- Slc29a4 (solute carrier family 29 member 4): enables, IDA PMID:21538354; IBA; IEA; ISO
- Slc6a3 (solute carrier family 6 member 3): enables, IEA; ISO
- Slc6a4 (solute carrier family 6 member 4): enables, IEA; ISO
- Slc22a2 (solute carrier family 22 member 2): enables, IDA PMID:11758759; IDA PMID:16581093; IDA PMID:9812985; ISS; 1 more

Further genes annotated to more specific terms (4):
- Slc18b1 (solute carrier family 18 member B1)
- Slc18a1 (solute carrier family 18 member A1)
- Slc18a2 (solute carrier family 18 member A2)
- Slc18a3 (solute carrier family 18 member A3)

GO term: monoamine transmembrane transporter activity
Enables the transfer of monoamines, organic compounds that contain one amino group that is connected to an aromatic ring by an ethylene group (-CH2-CH2-), from one side of a membrane to the other.
Identifier: GO:0008504
Parent terms: is a active transmembrane transporter activity
Child terms with annotated genes: dopamine:sodium symporter activity (4); norepinephrine:sodium symporter activity (3); serotonin:sodium:chloride symporter activity (3); monoamine:proton antiporter activity (4)
